Organism: Homo sapiens
Source: Enrichr library lncHUB lncRNA Co-Expression
Set type: genes whose expression correlates most with the named gene across public RNA-seq samples
Resource: https://amp.pharm.mssm.edu/lnchub/

Genes (100):
- SLC22A2 (solute carrier family 22 member 2)
- TLR3 (toll like receptor 3)
- BHMT2 (betaine--homocysteine S-methyltransferase 2)
- GGT1 (gamma-glutamyltransferase 1)
- FXYD2 (FXYD domain containing ion transport regulator 2)
- PLIN2 (perilipin 2)
- SNX29 (sorting nexin 29)
- FBXO16 (F-box protein 16)
- INSR (insulin receptor)
- ENPP3 (ectonucleotide pyrophosphatase/phosphodiesterase 3)
- VCAM1 (vascular cell adhesion molecule 1)
- TMEM37 (transmembrane protein 37)
- SHMT1 (serine hydroxymethyltransferase 1)
- PKD2 (polycystin 2, transient receptor potential cation channel)
- TINAG (tubulointerstitial nephritis antigen)
- SLC16A12 (solute carrier family 16 member 12)
- ARHGEF28 (Rho guanine nucleotide exchange factor 28)
- ACAA2 (acetyl-CoA acyltransferase 2)
- SLC3A1 (solute carrier family 3 member 1)
- FAM149A (family with sequence similarity 149 member A)
- TNIP1 (TNFAIP3 interacting protein 1)
- CLCN5 (Cl-/H+ antiporter 5)
- PREPL (prolyl endopeptidase like)
- FAHD1 (FAH domain containing oxaloacetate decarboxylase 1)
- KANSL1L (KAT8 regulatory NSL complex subunit 1 like)
- PDZK1IP1 (PDZK1 interacting protein 1)
- CYREN (cell cycle regulator of NHEJ)
- BKGD (beta-keto-L-gulonate decarboxylase)
- SLC17A3 (solute carrier family 17 member 3)
- RBP5 (retinol binding protein 5)
- ZNF395 (zinc finger protein 395)
- SLC17A4 (solute carrier family 17 member 4)
- SEMA5B (semaphorin 5B)
- CLTRN (collectrin, amino acid transport regulator)
- SLC37A4 (solute carrier family 37 member 4)
- TMEM176B (transmembrane protein 176B)
- ALPK2 (alpha kinase 2)
- NPHP3-ACAD11 (NPHP3-ACAD11 readthrough (NMD candidate))
- CDH6 (cadherin 6)
- TRABD2B (TraB domain containing 2B)
- TCN2 (transcobalamin 2)
- NAT8 (N-acetyltransferase 8 (putative))
- ACMSD (aminocarboxymuconate semialdehyde decarboxylase)
- TMEM176A (transmembrane protein 176A)
- ASPA (aspartoacylase)
- SLCO4C1 (solute carrier organic anion transporter family member 4C1)
- GLYAT (glycine-N-acyltransferase)
- SLC6A13 (solute carrier family 6 member 13)
- ANGPTL4 (angiopoietin like 4)
- SLC22A5 (solute carrier family 22 member 5)
- BICC1 (BicC family RNA binding protein 1)
- PRKAA2 (protein kinase AMP-activated catalytic subunit alpha 2)
- TMEM140 (transmembrane protein 140)
- BLOC1S5 (biogenesis of lysosomal organelles complex 1 subunit 5)
- SLC22A11 (solute carrier family 22 member 11)
- ACSM2A (acyl-CoA synthetase medium chain family member 2A)
- HNF1B (HNF1 homeobox B)
- SLC17A1 (solute carrier family 17 member 1)
- SMPDL3A (sphingomyelin phosphodiesterase acid like 3A)
- SEC14L6 (SEC14 like lipid binding 6)
- BIVM (basic, immunoglobulin-like variable motif containing)
- NIT2 (nitrilase family member 2)
- CRYZ (crystallin zeta)
- UBA5 (ubiquitin like modifier activating enzyme 5)
- AGBL3 (AGBL carboxypeptidase 3)
- GALNT14 (polypeptide N-acetylgalactosaminyltransferase 14)
- CNDP2 (carnosine dipeptidase 2)
- EGLN3 (egl-9 family hypoxia inducible factor 3)
- IMPA2 (inositol monophosphatase 2)
- ITM2B (integral membrane protein 2B)
- RHOBTB1 (Rho related BTB domain containing 1)
- MYOCOS (myocilin opposite strand)
- HAVCR1 (hepatitis A virus cellular receptor 1)
- PLEKHA1 (pleckstrin homology domain containing A1)
- NR1H4 (nuclear receptor subfamily 1 group H member 4)
- PTH2R (parathyroid hormone 2 receptor)
- ACSM2B (acyl-CoA synthetase medium chain family member 2B)
- DAB2 (DAB adaptor protein 2)
- CUBN (cubilin)
- PDZK1 (PDZ domain containing 1)
- POU3F3 (POU class 3 homeobox 3)
- SLC28A1 (solute carrier family 28 member 1)
- ENPEP (glutamyl aminopeptidase)
- LYG1 (lysozyme g1)
- FBXO17 (F-box protein 17)
- POFUT4 (protein O-fucosyltransferase 4)
- FLT1 (fms related receptor tyrosine kinase 1)
- SLC16A4 (solute carrier family 16 member 4)
- SLC47A1 (solute carrier family 47 member 1)
- RCBTB2 (RCC1 and BTB domain containing protein 2)
- CDK18 (cyclin dependent kinase 18)
- UGT2A3 (UDP glucuronosyltransferase family 2 member A3)
- TAL2 (TAL bHLH transcription factor 2)
- PKHD1 (PKHD1 ciliary IPT domain containing fibrocystin/polyductin)
- TM4SF18 (transmembrane 4 L six family member 18)
- CCDC198 (coiled-coil domain containing 198)
- COL23A1 (collagen type XXIII alpha 1 chain)
- ACAD11 (acyl-CoA dehydrogenase family member 11)
- GAL3ST1 (galactose-3-O-sulfotransferase 1)
- ANXA4 (annexin A4)

Set: LINC02532
